Organism: Homo sapiens
Source: ChEA3 tissue library, ovary
Content: genes co-expressed with the factor in samples of this tissue

Co-expressed genes (300):
AP000647.3 RP11-272P10.3 RP11-11A9.1 GHC-602D8.2 ZPLD1 FAM171B PCDH18 SCG2 MUC15 SH3BGR MAP2K6 LIPA UTF1 SERPINB12 FSTL5 NPAS4 TMSB4XP1 RBM17P1 RP1-85D24.3 RP11-30P6.1 RP11-618M23.1 IFNL3 UGT3A2 AC104451.2 AP000619.6
NYAP1 RP1-85D24.1 PLA2G3 RP1-232L22__A.1 AC073415.2 CTD-2161E19.1 IGFBP1 TRBV26OR9-2 MEF2B RP11-493L12.6 CLEC4E PANX2 POU1F1 CYBA IFNL1 FGF21 TEX36 SNRPGP4 RBCK1 SLCO4A1 LIF NPPB SESN2 BBC3 ACTG1P22
FEZF2 AARD DHRS13 CT83 AC008069.2 ZNRF2P1 MTND4P19 SLC25A35 GJA1 PFN1 IER3 FLYWCH2 C17orf100 MYL9 GSTA8P ZGLP1 RP11-328P23.2 RP13-140E4.1 NCAM2 GDF15 ASPHD1 DDX43P3 PRR35 SMIM45 TMUB1
HMOX1 CELA3A RAP2CP1 CETN4P CCND3 ASIC1 C2CD4C VKORC1 IGFN1 AC008694.2 TLE6 COL5A2 IFIT1B TP53I13 PRTN3 ICAM5 HOXC13 RP11-494O16.3 IL38 PIP5KL1 PPP1R35 TPRA1 ISM2 CTB-14A14.2 RP11-5A19.5
HMGB1P13 RBPMS2 RP11-80H5.5 AC007325.4 AC090958.5 PCBP1 NFE2L1 RPS4XP3 RP11-1E1.2 ANO3 GSC2 IFNB1 FAM27B CSF1 CITED4 PPP2R5B IFNL2 FOXE1 HEBP1 TERT PIMREG PSMD7P1 IER5 BLVRB FXYD6P2
RP11-320A16.1 RP11-746P2.5 SLC2A4RG ISCA1P4 AL355480.3 RNF112 RP11-96C23.12 MZT2B COL7A1 SP3P TBC1D3P5 EPHA5 ADM ABHD12 PDXP SLC25A21 ICAM3 MICE TEX46 SRXN1 LLNLF-173C4.2 B3GAT3 IL6 RP11-178C3.1 CARS1
IFI35 MNX1 TUBB7P ARMCX6 ZDHHC20P1 DUSP5 RP11-309L24.4 ATP6V0C ACADVL AARS1 NFKB2 RP4-655L22.4 PCK2 RP13-672B3.2 GNAI1 RP11-23J9.6 IFIT2 SH2B2 LOC440461 COLGALT2 INAFM1 SPTLC1P2 HPCAL1 NEURL3 SMOX
PCSK1N RP11-415D17.1 DNM1P17 KRT86 RP11-579D7.8 RPS3AP2 RP11-927P21.6 MYDGF P4HB UBE2Z NUP210P3 CRTAP CCT8 MSRB3 RPL23AP47 DBIL5P CT62 C19orf73 AC064853.3 PSAT1 AC243734.1 MT1XP1 RP11-434D2.10 MACROD1 RIMKLB
CYB5R3 WBP2 TMEFF2 RP11-977G19.10 PDE6H HCN2 PCDH9 LCE1C IGFBP6 HES4 RP11-390G14.1 PRR14 SERPINB6 PGP FAM229A AC007325.2 SHB ANKRD34A GLRX2 TSEN15 PHGDH PPDPF YDJC STMN1P2 GPHA2
MTA1 CEBPD CCDC85B DPY19L2P5 PRAF2 BRSK2 RP11-676M6.1 RP11-2C24.5 RPL35AP30 ENDOG IL17B HMG20B LATS2 RP13-685P2.7 RP11-752G15.4 GARS1 GCSH MRGPRX3 NENF PPAN-P2RY11 RP11-34H11.3 TOMM20P4 PRR23A CTD-2160D9.1 FLYWCH1
CCDC138 TPM2 FAAHP1 HMGN1P3 CCM2L UFSP1 RTN4RL2 RP11-104G3.2 NT5C RHEBL1 FCAMR PLD6 RCC2P1 ENO2 RP11-348H3.5 KRT89P HAPLN2 WBP1LP2 SNRPCP1 AC087350.1 EPOP ALOX12B GALR3 XRCC6P1 MRPL35P2
GALR2 MT1P1 RP11-411G2.1 TBC1D3P6 LCE1B PDAP1 UQCRFS1P3 TRAPPC1 RP11-216L13.17 SHMT2 TMEM52 ARHGDIA RP11-157L3.6 AC004383.3 RPL23AP42 TRIM16L KRT83 PRSS57 PHLDA3 ALDOC COX7A2P1 TRIR MXD3 GPX4 ZSCAN10

Transcription factor: NKX2-3 (NK2 homeobox 3)
